microRNA set: minor groove of adenine-thymine-rich DNA binding (GO:0003680)
Species: Homo sapiens
Database: miEAA, GO Annotations indirect mature

microRNAs (427):
hsa-let-7a-2-3p, hsa-let-7a-5p, hsa-let-7b-5p, hsa-let-7c-3p, hsa-let-7c-5p, hsa-let-7d-5p, hsa-let-7e-5p, hsa-let-7f-5p, hsa-let-7g-3p, hsa-let-7g-5p, hsa-let-7i-5p, hsa-miR-1-3p, hsa-miR-103b, hsa-miR-106a-3p, hsa-miR-106a-5p, hsa-miR-107, hsa-miR-10a-3p, hsa-miR-1178-5p, hsa-miR-1179, hsa-miR-1180-3p, hsa-miR-1184, hsa-miR-1207-5p, hsa-miR-1224-3p, hsa-miR-1227-3p, hsa-miR-1233-3p,
hsa-miR-1236-3p, hsa-miR-124-3p, hsa-miR-1244, hsa-miR-1245b-3p, hsa-miR-1249-5p, hsa-miR-1250-3p, hsa-miR-1252-3p, hsa-miR-125a-3p, hsa-miR-125b-5p, hsa-miR-126-5p, hsa-miR-1273h-5p, hsa-miR-128-3p, hsa-miR-129-1-3p, hsa-miR-129-2-3p, hsa-miR-1293, hsa-miR-1296-3p, hsa-miR-1297, hsa-miR-1301-3p, hsa-miR-1304-5p, hsa-miR-130b-5p, hsa-miR-1321, hsa-miR-1343-5p, hsa-miR-135b-5p, hsa-miR-138-5p, hsa-miR-139-3p,
hsa-miR-142-3p, hsa-miR-145-5p, hsa-miR-154-5p, hsa-miR-15a-5p, hsa-miR-15b-5p, hsa-miR-16-1-3p, hsa-miR-16-5p, hsa-miR-17-3p, hsa-miR-17-5p, hsa-miR-181a-5p, hsa-miR-181b-5p, hsa-miR-181c-5p, hsa-miR-181d-5p, hsa-miR-183-3p, hsa-miR-185-3p, hsa-miR-185-5p, hsa-miR-18a-3p, hsa-miR-18a-5p, hsa-miR-18b-5p, hsa-miR-1915-5p, hsa-miR-192-5p, hsa-miR-193a-3p, hsa-miR-194-5p, hsa-miR-195-5p, hsa-miR-196a-5p,
hsa-miR-196b-5p, hsa-miR-1976, hsa-miR-199a-3p, hsa-miR-199b-3p, hsa-miR-19a-5p, hsa-miR-19b-1-5p, hsa-miR-19b-2-5p, hsa-miR-202-3p, hsa-miR-204-5p, hsa-miR-2052, hsa-miR-208a-3p, hsa-miR-208b-3p, hsa-miR-21-5p, hsa-miR-214-3p, hsa-miR-215-5p, hsa-miR-216a-3p, hsa-miR-218-5p, hsa-miR-219a-5p, hsa-miR-222-3p, hsa-miR-222-5p, hsa-miR-223-3p, hsa-miR-2276-3p, hsa-miR-2355-5p, hsa-miR-23a-3p, hsa-miR-23b-3p,
hsa-miR-25-3p, hsa-miR-26a-1-3p, hsa-miR-26a-2-3p, hsa-miR-26a-5p, hsa-miR-26b-5p, hsa-miR-27a-3p, hsa-miR-27b-3p, hsa-miR-296-3p, hsa-miR-296-5p, hsa-miR-29b-3p, hsa-miR-302c-3p, hsa-miR-302c-5p, hsa-miR-30a-3p, hsa-miR-30b-3p, hsa-miR-30c-1-3p, hsa-miR-30c-2-3p, hsa-miR-30c-5p, hsa-miR-30d-3p, hsa-miR-30e-3p, hsa-miR-3121-5p, hsa-miR-3125, hsa-miR-3127-5p, hsa-miR-3129-5p, hsa-miR-3143, hsa-miR-3148,
hsa-miR-3153, hsa-miR-3157-3p, hsa-miR-3173-3p, hsa-miR-3173-5p, hsa-miR-3175, hsa-miR-3184-5p, hsa-miR-3189-5p, hsa-miR-3191-5p, hsa-miR-3199, hsa-miR-32-5p, hsa-miR-320a-3p, hsa-miR-320b, hsa-miR-324-3p, hsa-miR-326, hsa-miR-330-5p, hsa-miR-331-3p, hsa-miR-335-3p, hsa-miR-335-5p, hsa-miR-33a-5p, hsa-miR-33b-3p, hsa-miR-33b-5p, hsa-miR-34a-5p, hsa-miR-34c-5p, hsa-miR-3529-3p, hsa-miR-3611,
hsa-miR-3612, hsa-miR-3617-5p, hsa-miR-363-3p, hsa-miR-363-5p, hsa-miR-3650, hsa-miR-3658, hsa-miR-365a-5p, hsa-miR-365b-5p, hsa-miR-3660, hsa-miR-3662, hsa-miR-3667-3p, hsa-miR-367-3p, hsa-miR-3677-5p, hsa-miR-3681-3p, hsa-miR-3688-3p, hsa-miR-3689a-3p, hsa-miR-3689b-3p, hsa-miR-3689c, hsa-miR-370-3p, hsa-miR-374a-5p, hsa-miR-3916, hsa-miR-3918, hsa-miR-3926, hsa-miR-3934-5p, hsa-miR-3942-3p,
hsa-miR-3978, hsa-miR-423-5p, hsa-miR-4257, hsa-miR-4261, hsa-miR-4262, hsa-miR-4270, hsa-miR-4275, hsa-miR-4278, hsa-miR-4286, hsa-miR-4297, hsa-miR-4300, hsa-miR-4312, hsa-miR-4323, hsa-miR-4418, hsa-miR-4425, hsa-miR-4436b-3p, hsa-miR-4441, hsa-miR-4443, hsa-miR-4445-5p, hsa-miR-4450, hsa-miR-4452, hsa-miR-4458, hsa-miR-4468, hsa-miR-4474-3p, hsa-miR-4483,
hsa-miR-4500, hsa-miR-450a-1-3p, hsa-miR-450b-5p, hsa-miR-4510, hsa-miR-4526, hsa-miR-4527, hsa-miR-4632-5p, hsa-miR-4641, hsa-miR-4659a-5p, hsa-miR-4659b-5p, hsa-miR-4660, hsa-miR-4666a-5p, hsa-miR-4667-3p, hsa-miR-4668-5p, hsa-miR-4670-3p, hsa-miR-4675, hsa-miR-4690-3p, hsa-miR-4694-3p, hsa-miR-4695-5p, hsa-miR-4699-3p, hsa-miR-4701-5p, hsa-miR-4709-3p, hsa-miR-4716-3p, hsa-miR-4719, hsa-miR-4720-3p,
hsa-miR-4722-3p, hsa-miR-4722-5p, hsa-miR-4723-5p, hsa-miR-4727-3p, hsa-miR-4735-3p, hsa-miR-4738-3p, hsa-miR-4739, hsa-miR-4741, hsa-miR-4749-3p, hsa-miR-4753-3p, hsa-miR-4756-5p, hsa-miR-4758-3p, hsa-miR-4763-3p, hsa-miR-4768-5p, hsa-miR-4772-3p, hsa-miR-4775, hsa-miR-4778-5p, hsa-miR-4779, hsa-miR-4782-3p, hsa-miR-4793-5p, hsa-miR-4796-3p, hsa-miR-4804-3p, hsa-miR-483-5p, hsa-miR-484, hsa-miR-485-5p,
hsa-miR-486-3p, hsa-miR-486-5p, hsa-miR-490-3p, hsa-miR-490-5p, hsa-miR-491-5p, hsa-miR-493-5p, hsa-miR-495-3p, hsa-miR-499a-3p, hsa-miR-499a-5p, hsa-miR-499b-3p, hsa-miR-5003-3p, hsa-miR-5047, hsa-miR-506-5p, hsa-miR-508-3p, hsa-miR-509-3-5p, hsa-miR-509-5p, hsa-miR-510-3p, hsa-miR-513a-5p, hsa-miR-5189-3p, hsa-miR-518a-5p, hsa-miR-518c-5p, hsa-miR-520a-5p, hsa-miR-520f-3p, hsa-miR-520g-3p, hsa-miR-520h,
hsa-miR-525-5p, hsa-miR-527, hsa-miR-541-3p, hsa-miR-543, hsa-miR-548ae-3p, hsa-miR-548ah-3p, hsa-miR-548aj-3p, hsa-miR-548am-3p, hsa-miR-548aq-3p, hsa-miR-548ar-3p, hsa-miR-548j-3p, hsa-miR-548o-3p, hsa-miR-548q, hsa-miR-548s, hsa-miR-548x-3p, hsa-miR-5581-5p, hsa-miR-5591-5p, hsa-miR-5681a, hsa-miR-5681b, hsa-miR-5685, hsa-miR-5698, hsa-miR-5699-5p, hsa-miR-588, hsa-miR-591, hsa-miR-6081,
hsa-miR-6085, hsa-miR-6090, hsa-miR-6127, hsa-miR-6129, hsa-miR-6130, hsa-miR-6133, hsa-miR-6134, hsa-miR-616-3p, hsa-miR-6165, hsa-miR-624-3p, hsa-miR-625-5p, hsa-miR-627-3p, hsa-miR-629-3p, hsa-miR-633, hsa-miR-636, hsa-miR-641, hsa-miR-648, hsa-miR-650, hsa-miR-6502-3p, hsa-miR-6503-5p, hsa-miR-6515-5p, hsa-miR-654-5p, hsa-miR-660-3p, hsa-miR-663b, hsa-miR-671-5p,
hsa-miR-6716-5p, hsa-miR-6719-3p, hsa-miR-6721-5p, hsa-miR-6726-5p, hsa-miR-6727-3p, hsa-miR-6730-3p, hsa-miR-6731-5p, hsa-miR-6733-5p, hsa-miR-6735-5p, hsa-miR-6739-5p, hsa-miR-6741-5p, hsa-miR-6743-3p, hsa-miR-6745, hsa-miR-6747-3p, hsa-miR-6748-5p, hsa-miR-6754-5p, hsa-miR-6756-5p, hsa-miR-6759-3p, hsa-miR-6760-5p, hsa-miR-6764-3p, hsa-miR-6766-3p, hsa-miR-6766-5p, hsa-miR-6769a-3p, hsa-miR-6769a-5p, hsa-miR-6769b-5p,
hsa-miR-6777-5p, hsa-miR-6779-3p, hsa-miR-6779-5p, hsa-miR-6780a-5p, hsa-miR-6783-5p, hsa-miR-6784-3p, hsa-miR-6788-5p, hsa-miR-6789-5p, hsa-miR-6794-5p, hsa-miR-6797-5p, hsa-miR-6799-3p, hsa-miR-6802-3p, hsa-miR-6805-5p, hsa-miR-6809-3p, hsa-miR-6809-5p, hsa-miR-6813-5p, hsa-miR-6815-3p, hsa-miR-6815-5p, hsa-miR-6824-3p, hsa-miR-6824-5p, hsa-miR-6827-5p, hsa-miR-6830-3p, hsa-miR-6832-3p, hsa-miR-6833-3p, hsa-miR-6846-5p,
hsa-miR-6847-5p, hsa-miR-6848-5p, hsa-miR-6850-3p, hsa-miR-6857-5p, hsa-miR-6859-5p, hsa-miR-6862-3p, hsa-miR-6865-5p, hsa-miR-6869-5p, hsa-miR-6870-5p, hsa-miR-6871-5p, hsa-miR-6872-3p, hsa-miR-6873-5p, hsa-miR-6878-5p, hsa-miR-6879-5p, hsa-miR-6886-3p, hsa-miR-6887-3p, hsa-miR-6889-5p, hsa-miR-6891-5p, hsa-miR-6895-5p, hsa-miR-7106-5p, hsa-miR-7108-5p, hsa-miR-7111-5p, hsa-miR-7112-5p, hsa-miR-7152-5p, hsa-miR-744-5p,
hsa-miR-758-3p, hsa-miR-760, hsa-miR-764, hsa-miR-765, hsa-miR-7843-5p, hsa-miR-7844-5p, hsa-miR-7850-5p, hsa-miR-7856-5p, hsa-miR-7974, hsa-miR-7978, hsa-miR-8052, hsa-miR-8063, hsa-miR-8085, hsa-miR-874-3p, hsa-miR-877-3p, hsa-miR-877-5p, hsa-miR-887-5p, hsa-miR-892c-5p, hsa-miR-920, hsa-miR-92a-1-5p, hsa-miR-92a-2-5p, hsa-miR-92a-3p, hsa-miR-92b-3p, hsa-miR-938, hsa-miR-939-5p,
hsa-miR-9500, hsa-miR-98-5p
